# Isl1 (ISL1 transcription factor, LIM/homeodomain)

Organism: Mus musculus
Source: DoRothEA, low-confidence levels D and E
Confidence scale: A (highest, curated) to E (lowest, predicted from motifs or co-expression)

Confidence E, positive mode of regulation (496):
Pax6, Spaca3, Ccar2, Tas2r136, Adamts18, Mblac1, D3Ertd751e, Capn6, Prr19, B3gnt9, Igf2, Spaca7, Gh, Ubtf, Ugt1a8, Zfp457, Sema6a, Slc10a4, Or4b12, Ccdc28a, Aldh16a1, Tac1, Mylk, Sirpb1b, Bcr,
Slitrk2, Dclk1, Cstpp1, Gc, Popdc3, Kndc1, Mink1, Cdk2ap1, Dlk2, Or52r1c, Shroom4, Limch1, Tas2r115, B4galnt3, Pgk1, Slc10a2, Supt6, Fbxo39, Tmem145, Zmynd8, Dennd4c, Rarb, Dusp26, Slc22a28, St8sia6,
Defb15, Or2a12, Mcoln3, Clec4f, Usp35, Ipo7, Col23a1, Pmepa1, Snrpf, Ncam1, Chlsn, Nuak2, Fhad1, Zkscan4, Kank1, Hsd17b3, Slc22a30, Plekhm1, Brsk2, D7Ertd443e, Tmem40, Ddit3, Ugt1a10, Pgpep1, Slc38a6,
Or4b1, Cdh2, Exo1, Muc17, Irx2, Atf7, Rfx3, Kbtbd2, Rrp7a, Rap1gap2, Shc1, Etf1, Ctf1, Plppr1, Pth, Klk4, Tap1, Phldb1, Adgrf1, Adamts14, Mixl1, Ambn, Itga7, Anapc1, Gpc6,
Tas2r109, Fras1, Cln8, Cdc37l1, Wt1, Trim46, Psmb9, Kcnh7, Trappc14, Armcx3, Trp53bp1, Irag1, Il16, Surf2, Spata13, Prcc, Mid1, Mrps9, Atp6v1b1, Spink14, Slc6a2, Lacc1, Ddx3x, Plxnc1, Strip2,
Rin2, Epha10, Tas2r140, Wdr25, Defb36, Pard6g, Tmigd1, Nmt2, Phactr2, Rims2, Ttbk1, Tep1, Wwp2, Spmip9, Ercc5, Pdgfb, Gcg, Kcnmb2, Bivm, Pcdh1, Phf21b, Arhgap29, Wee2, Slc22a26, Trim16,
Gprasp3, Pprc1, Zfp738, Tox4, Plec, Zfp953, Or4b1d, Slpi, Sirpb1c, Smad6, D1Pas1, Tbpl1, Spag16, Scand1, Or52r1b, Lin37, Slc22a27, Xpnpep2, Or2t6, Pth2r, Zfpm2, Ces2f, Zcwpw1, Inca1, Sgip1,
Glyr1, Hr, Tas2r125, Tmem253, Itk, Hnrnpu, Arl5c, Cpne4, Prr30, Podn, Evx1, BC053393, Pop1, Cdc45, Wdr44, Prmt1, Atp5mc3, Cfap46, Wars1, Ntm, Chga, Fgd4, Abtb3, Ttll9, Ptov1,
Aqp2, Agtr2, Tnfaip6, Dop1a, Mtus2, Ankmy1, Hp1bp3, Apoa1, Cpa5, Fbxo28, Cbln4, Gdpd3, Tbck, Grem1, Fgfrl1, Ablim1, Mlxip, Hdgf, Mtmr1, Paqr6, Atp5if1, Ttc21a, Gfod1, Prkcd, Sash3,
Parp2, Nkx6-2, Ppm1l, Tek, Zfp62, Acsf3, Kif7, Csmd1, Cilk1, Lonrf1, Casr, Krtap5-2, Ca9, Tbc1d15, Tmx1, Sprr3, Myom3, Tas2r117, Ttr, Commd4, Kpna1, Nrxn2, Slc47a1, Bcl9, Arhgef12,
Tfe3, Hdhd2, Zfp219, Cxcr1, B4galt3, Cnot12, Cep70, Ctla4, Gsap, Numb, Hsd17b12, Zmiz1, Akap4, Meis3, Nrk, Ca3, Actrt2, Numa1, Capn3, Sptlc1, Cer1, Pappa, Slc4a8, Meis2, Slc22a29,
Dpysl2, Chd2, Fam184a, Sprr4, Fah, Pierce1, Fryl, Or52r1, Garin5b, Or4b1b, Ccdc185, Hoxc8, Zfp595, Tlx1, Tatdn1, Cables1, Cyld, Akap12, Etnk1, Or4b1c, Hes5, Ccdc89, Rasgrp2, Ctnna2, Celf1,
Sgpp2, Spmap2, Nkrf, Cadps2, Atat1, Dvl2, Myo5b, Drc1, Prr27, Htr3b, Ubxn2a, Cox5b, Zfp384, Samd11, Akna, Barx1, Rab3gap1, Ube2f, Mgat4d, Fermt2, Tbata, Cald1, Brd1, Cgref1, Ube2a,
L1cam, Or4b13, Prpsap2, Atg14, Slc24a2, Scaf1, Rnpepl1, Adam2, Lin54, Gad1, Dach1, Rpp30, Cnbp, Lin7c, Ptgfr, Cxxc1, Ncln, Six3, Yipf4, Ces2a, Crem, Ogdhl, Lmo1, Ctif, Zfp78,
Dhx38, Pnpla2, Otop3, Evi5, Cnpy3, Gabarap, Hoxb8, Sdr42e1, Clrn3, Folr1, Prkn, Higd2a, Paxip1, Abcc9, Yipf7, Ntng1, Slc22a19, Frmd5, Ano3, Hspg2, Iapp, Ubr2, Tas2r120, Mael, Srrd,
Slc2a12, Gcgr, Tfb1m, Ciao2a, Cacnb3, Prph, Scfd1, Cacng2, Tars3, Snw1, Ces2c, Cdkal1, Vdac1, Helz2, Gas7, Tas2r116, Plcb3, Pdgfa, Piga, Nyap2, Spryd7, Klrk1, Grik2, Ift20, St8sia1,
Havcr1, Dlc1, Zscan29, Timd2, Tas2r123, Prtg, Ankrd11, Astn2, Stx7, Banf2, Dab1, Aimp1, Amz1, Ddx19b, Rtp3, Fbh1, Pitpnm1, Gata5, Nfasc, Mef2c, Uqcrfs1, Sirpb1a, Ugt1a9, Klf17, Cox5b-ps,
Cluh, Zfp839, Sdf2, Myo1b, Tas2r129, Zfy2, Tas2r103, Syce3, Sipa1l2, Malt1, Ces2g, Mrps2, Chrm2, Defb22, Artn, Mms19, Rpl10l, Mtarc2, Ces2e, Rgs22, Minpp1, Tas2r113, Cyp39a1, Kazald1, Vwa5b2,
Ufd1, Ces2b, Sall3, Sirpa, Ralb, Zkscan3, Higd1a, Tas2r110, Nkx2-3, Slc10a4-ps, Scg3, Dock2, Bhlhb9, Uty, Aoc3, Zfp423, Cntn4, Capn8, Defb34, Ffar1, Arl14, Hnrnpf, Smtnl2, Vezt, Aftph,
Ddx19a, Cacna1a, Dnase1l1, Eml5, Mme, Zfp185, St6galnac5, Ebf2, Cfap44, Bcdin3d, Mon2, Synpo2, D130043K22Rik, Zfy1, Airim, Fgf10, Tmem263, Fat2, AI593442, Pik3r1, Lsamp
